Organism: Danio rerio
Source: ZFIN single-gene phenotypes, by affected structure or process
Aspect: biological process

Genes whose perturbation gives this phenotype (6):
- znf536 (zinc finger protein 536): (decreased process quality) znf536<ck109a/ck109a> ZDB-PUB-240209-9
- spx (spexin hormone): (increased occurrence) spx<zf2090/zf2090> (AB) ZDB-PUB-171109-5
- cdc6 (cell division cycle 6 homolog (S. cerevisiae)): (disrupted) cdc6<tsu21cd/tsu21cd> ZDB-PUB-171007-1
- pomca (proopiomelanocortin a): (increased occurrence) pomca<ihb408/ihb408> ZDB-PUB-190627-11
- grin1a (glutamate ionotropic receptor NMDA type subunit 1a): (decreased occurrence) grin1a<sbu90/sbu90> ZDB-PUB-200422-22
- opn1sw2 (opsin 1 (cone pigments), short-wave-sensitive 2): (increased process quality) opn1sw2<zf3924/zf3924> (AB) ZDB-PUB-231204-9

Phenotype: eating behavior
The specific behavior of an organism relating to the intake of food, any substance (usually solid) that can be metabolized by an organism to give energy and build tissue.
Identifier: GO:0042755
Synonyms: eating behaviour
Parent terms: is a feeding behavior
